# nemaline myopathy 11

Organism: Homo sapiens
Source: Alliance of Genome Resources disease annotations
Evidence codes: IAGP association of genotype and phenotype; IEA electronic annotation

A nemaline myopathy characterized by onset of slowly progressive muscle weakness in the first decade of life that has material basis in homozygous or compound heterozygous mutation in the MYPN gene on chromosome 10q21.

Associated genes (1):
- MYPN (myopalladin): implicated, IAGP | implicated via orthology, IEA based on Mypn (Mmu)

Identifier: DOID:0110933
Synonyms: CMYO24; CMYP4; congenital myopathy 24; MYPN-related myopathy; NEM11; nemaline myopathy 11, autosomal recessive
Parent terms: is a autosomal recessive disease; is a nemaline myopathy
